# susceptibility to natural killer cell mediated cytotoxicity

Organism: Xenopus tropicalis
Source: Gene Ontology annotations
Aspect: biological process
Evidence codes: IBA biological aspect of ancestor

The process of causing a cell to become susceptible to natural killer cell mediated cytotoxicity.

Genes annotated directly (2):
- cadm1 (cell adhesion molecule 1): involved in, IBA
- LOC101734126 (cell adhesion molecule 2-like): involved in, IBA

Identifier: GO:0042271
Synonyms: susceptibility to natural killer cell mediated cell death; susceptibility to natural killer cell mediated cell killing; susceptibility to NK cell mediated cell death; susceptibility to NK cell mediated cell killing; susceptibility to NK cell mediated cytolysis; susceptibility to NK cell mediated cytotoxicity
Parent terms: is a positive regulation of natural killer cell mediated cytotoxicity
